Organism: Canis lupus familiaris
Source: Gene Ontology annotations
Aspect: molecular function
Evidence codes: IBA biological aspect of ancestor; IEA electronic annotation

Genes annotated directly (1):
- PTPMT1: enables, IBA; IEA

GO term: phosphatidylinositol-5-phosphate phosphatase activity
Catalysis of the reaction: a 1,2-diacyl-sn-glycero-3-phospho-(1D-myo-inositol-5-phosphate) + H2O = a 1,2-diacyl-sn-glycero-3-phospho-(1D-myo-inositol) + phosphate.
Identifier: GO:0102091
Synonyms: phosphatidylinositol-5-phosphate 5-phosphatase activity
Parent terms: is a phosphatidylinositol phosphate 5-phosphatase activity; is a phosphatidylinositol monophosphate phosphatase activity
